# cellular oxidant detoxification

Organism: Dictyostelium discoideum
Source: Gene Ontology annotations
Aspect: biological process
Evidence codes: IEA electronic annotation

Any process carried out at the cellular level that reduces or removes the toxicity superoxide radicals or hydrogen peroxide.

Genes annotated directly: involved in, IEA (25):
DDB_G0269392 DDB_G0269270 gsr DDB_G0285273 DDB_G0268192 DDB_G0279973 DDB_G0290889 DDB_G0275755 prdx4 DDB_G0273789 DDB_G0279951 DDB_G0269260 poxA DDB_G0273083 DDB_G0282517 catB DDB_G0291366 DDB_G0290291 prdx5 DDB_G0269418 DDB_G0279949 DDB_G0272280 DDB_G0269256 DDB_G0268884 catA

Further genes annotated to more specific terms (10):
ccs, DDB_G0277349, sod2, sodA, sodB, sodC, sodD, sodE, sodF, trrA

Identifier: GO:0098869
Parent terms: is a cellular detoxification
Child terms with annotated genes: removal of superoxide radicals (10)
